# positive regulation of Toll signaling pathway (GO:0045752)

Organism: Drosophila melanogaster
Source: FlyEnrichr library GO Biological Process 2018
Set type: genes annotated to a Gene Ontology biological process

Genes (12):
GNBP1, grass, Hrs, mop, PGRP-SA, psh, SPE, sphe, sphinx1, sphinx2, spirit, spz
